# gland development

Organism: Canis lupus familiaris
Source: Gene Ontology annotations
Aspect: biological process
Evidence codes: IEA electronic annotation

The process whose specific outcome is the progression of a gland over time, from its formation to the mature structure. A gland is an organ specialised for secretion.

Genes annotated directly (3):
- CRB2 (crumbs cell polarity complex component 2): involved in, IEA
- LAMA1 (laminin subunit alpha 1): involved in, IEA
- NOTCH2 (notch receptor 2): involved in, IEA

Further genes annotated to more specific terms (76):
SIX3, PROP1, CSN2, LSR, NPHP3, IRF6, ARHGAP35, NHERF1, CEBPB, E2F8, OXTR, FOXE1, WNT11, CCDC40, EPHA2, AIRE, PCK1, PROX1, RELA, STRA6, PTF1A, TUBB1, ELF3, FADD, COBL,
GCM2, ERBB4, ALDH1A3, CITED2, MET, CSN3, TGFB2, TGFB3, EPHB3, SRP54, WNT10A, WT1, SOX9, ZNF703, WNT2, TG, GFER, PRL, ID2, FOXB1, FGF10, FOXI3, LATS1, ZBTB7B, TNFRSF11A,
TGFB1, ATF2, CRHR1, HNF1A, PKD2, NKX3-1, FOXN1, HESX1, PCK2, HAND2, IL6, SALL1, PRKCSH, PERP, PAX8, EDN1, HNF1B, LBH, EDNRA, GATA6, E2F7, CDK5RAP3, CRIP1, DNAAF1, ACER1,
PSAP

Identifier: GO:0048732
Parent terms: is a animal organ development
Child terms with annotated genes: liver development (22); salivary gland development (4); pituitary gland development (4); gland morphogenesis (9); adrenal gland development (6); prostate gland development (4); thyroid gland development (6); mammary gland development (18); exocrine pancreas development (2); lacrimal gland development (1); thymus development (8); sebaceous gland development (3); parathyroid gland development (2); Harderian gland development (1)
